MNX1 (motor neuron and pancreas homeobox 1)
Homo sapiens, ChEA3 tissue library, hematopoietic

Content: genes co-expressed with the factor in samples of this tissue

Co-expressed genes (300):
RP11-400G3.5, ADAMTS10, ARHGAP39, KRT73, RP11-325P15.1, NRXN2, KRT72, CLIP3, TRBV6-5, NPTX2, TDRD15, IER2, SPNS2, PLXND1, IGHD2-8, CHD3, TRBV27, ITM2C, RP13-766D20.1, AGR2, STMN3, FOS, AC005758.1, SLC4A11, DUSP1,
SPATA22, SYN2, MYO7B, FOSB, HSPA1B, NALF2, MAPK8IP3, UMODL1, KLF2, KLF6, BHLHE23, NTN1, TRBVB, EFCC1, JUND, USP20, MEX3B, ACY3, EIF4EBP2P2, CBFA2T3, SLC24A3, PCP4L1, SPON1, ARHGEF17, AMN,
WASH6P, ARMH1, JUN, ADGRG5, AC007325.2, EMID1, RAP1GAP2, GOLGA2P7, ADCY3, HTR7, ACAP1, OLIG1, SLC4A2, PKD1P5, IGHD3-10, TMUB1, SIGLEC17P, GGT7, YDJC, NYNRIN, JUNB, RP13-77O11.8, SSX15P, PRMT2IP, DVL1,
TMEM167AP1, ARHGEF2, H1-10, MCL1, NCOR2, MYO1G, TMC8, CTC-360G5.8, SLC2A5, LONP1, CAT, ZNF598, PACS1, R3HDM4, MN1, MAGEA9B, GABRD, SPNS3, KISS1R, VARS1, SYTL1, NBEAL2, ITPKA, DLG4, NOTCH1,
PKP3, HMGA1P1, OPLAH, CD34, PIEZO1, HSH2D, RHOB, HAPLN2, REEP6, TENM1, PPP1R15A, NOTUM, RP11-805F19.4, GNA15, CD3D, SREBF1, COLGALT2, SEPTIN5, CLASRP, NEURL4, FURIN, TBKBP1, FOXL2, ANPEP, EEF2,
SOHLH1, RP11-958N24.1, LINGO1, CTD-3187F8.7, HMGA1, TRAF4, ABHD16B, ZFP36, CBS, MAFK, ERMP1, BAALC, DCAF15, CCNO, H1-0, TMC6, PYCR1, GAGE2E, DUSP13B, NSMF, MBOAT7, PTP4A3, CSN1S1, TNRC18, NDFIP1,
SBNO2, GAGE2A, SDK1, ECI1, PI4KA, SLC25A1, MIB2, GDI1, PPM1F, KSR1, TMEM54, WDTC1, CARD19, GANAB, CIC, FAAH, FMNL1, RALY, SERTAD2, GBX2, CBX1P4, C1QTNF4, ARVCF, FBRS, FLNC,
PTPN23, RPS2, ICAM5, SH2D1A, ZBTB45P2, CHAC1, PKN1, DDIT4, AL034550.1, ABCA3, PCDHB5, RIN3, PLCG1, RP11-5A19.5, TRBV26OR9-2, LTBP4, CDT1, UBE2S, IL17RE, IGHD3-16, ATXN2L, CD7, SYNGR3, SESN2, MSI2,
CTAG2, FGF21, MAGEA2B, SYMPK, VCX3B, RP11-357K9.2, CCDC106, CIZ1, GJD3, C10orf105, EIF4H, GRIK5, RAC3, CARMIL2, TMEM259, ECE1, PML, GRIFIN, GPA33, CIMAP1D, NUDT8, CSNK1G2, MAGEA12, PRR14, FDXR,
XYLT1, ELK1, PRKAB2, PRR7, HDGFL1, ITPR3, HOXB9, RP11-1212A22.1, DUSP2, PBXIP1, MAP7D1, P2RX1, DGCR2, LZTR1, ATF3, DLGAP2, VCX3A, TNFAIP3, TRIB3, ATP2A3, AKNA, RP11-12A20.13, CYP2F2P, RAB37, GRIN2D,
ATF5, CTC-281F24.5, GRAMD4, ZDHHC8, ACTN4, EGR1, NDOR1, PRRC2A, ERF, PIM3, NUP210, ELF4, GDF15, PGAP6, NFKBIL1, PREX1, MAGEA2, CCDC187, OLIG2, CD244, ATN1, LAT2, MYO15B, FOXA2, RP11-622O11.5,
IFFO2, RGS14, CD82, CELSR2, CD164L2, PBX2, EPHB6, MED15, GAGE12F, GAGE12G, SPPL2B, HDAC11, SDF2L1, ZMIZ1, ARF5, RP11-343C2.11, RP11-402P6.12, ZNF777, SUGP2, STK10, GLIPR1, DIAPH1, ASNS, DNM2, TMEM94
